Disease: nephrosis
Species: Xenopus laevis
Database: Alliance of Genome Resources disease annotations
Description: A proteinuria that is characterized by the leaking of blood protein into the urine, swelling or edema, and degenerative lesions without inflammation.
Identifier: DOID:2527
Synonyms: nephroses
Parent terms: is a proteinuria
Child terms with annotated genes: hypoparathyroidism-deafness-renal disease syndrome (2); Galloway-Mowat syndrome (12); lipoid nephrosis (4); nephrotic syndrome (76)
Evidence codes: IEA electronic annotation

Associated genes (9):
- cat.3.L (catalase, gene 3 L homeolog): marker via orthology, IEA based on CAT (Hsa)
- cat.2.S (catalase, gene 2 S homeolog): marker via orthology, IEA based on CAT (Hsa)
- gata3.L (GATA binding protein 3 L homeolog): implicated via orthology, IEA based on GATA3 (Hsa)
- cat.L (catalase, gene 1 L homeolog): marker via orthology, IEA based on CAT (Hsa)
- gpx1.S (glutathione peroxidase 1 S homeolog): marker via orthology, IEA based on GPX1 (Hsa)
- gata3.S (GATA binding protein 3 S homeolog): implicated via orthology, IEA based on GATA3 (Hsa)
- cat.3.S (catalase, gene 3 S homeolog): marker via orthology, IEA based on CAT (Hsa)
- cat.2.L (catalase, gene 2 L homeolog): marker via orthology, IEA based on CAT (Hsa)
- gpx1.L (glutathione peroxidase 1 L homeolog): marker via orthology, IEA based on GPX1 (Hsa)

Further genes annotated to more specific terms (85):
- alb.L (albumin L homeolog)
- alb.S (albumin S homeolog)
- anxa5.L (annexin A5 L homeolog)
- anxa5.S (annexin A5 S homeolog)
- apoe.L (apolipoprotein E L homeolog)
- apoe.S (apolipoprotein E S homeolog)
- arhgdia.L (Rho GDP dissociation inhibitor (GDI) alpha L homeolog)
- avil.L (advillin L homeolog)
- avil.S (advillin S homeolog)
- bglap.S (bone gamma-carboxyglutamate protein S homeolog)
- cfi.L (complement factor I L homeolog)
- cfi.S (complement factor I S homeolog)
- cmip.L (c-Maf inducing protein L homeolog)
- cmip.S (c-Maf inducing protein S homeolog)
- coq8b.L (acoenzyme Q8B L homeolog)
- cpb2.L (carboxypeptidase B2 L homeolog)
- cpb2.S (carboxypeptidase B2 S homeolog)
- ctns.L (cystinosin, lysosomal cystine transporter L homeolog)
- dgke.L (diacylglycerol kinase epsilon L homeolog)
- dgke.S (diacylglycerol kinase epsilon S homeolog)
- emp2.L (epithelial membrane protein 2 L homeolog)
- emp2.S (epithelial membrane protein 2 S homeolog)
- epo.L (erythropoietin L homeolog)
- epo.S (erythropoietin S homeolog)
- gpx3.L (glutathione peroxidase 3 L homeolog)
- gpx3.S (glutathione peroxidase 3 S homeolog)
- gpx4.L (glutathione peroxidase 4 L homeolog)
- gpx4.S (glutathione peroxidase 4 S homeolog)
- igfals.L (insulin like growth factor binding protein acid labile subunit L homeolog)
- il1b.L (interleukin 1 beta L homeolog)
- il1b.S (interleukin 1 beta S homeolog)
- kank2.L (KN motif and ankyrin repeat domains 2 L homeolog)
- kank2.S (KN motif and ankyrin repeat domains 2 S homeolog)
- kirrel1.L (kirre like nephrin family adhesion molecule 1 L homeolog)
- kirrel1.S (kirre like nephrin family adhesion molecule 1 S homeolog)
- lage3.L (L antigen family member 3 L homeolog)
- lama5.L (laminin subunit alpha 5 L homeolog)
- lama5.S (laminin subunit alpha 5 S homeolog)
- lamb2.L (laminin subunit beta 2 L homeolog)
- lamb2.S (laminin subunit beta 2 S homeolog)
- magi2.L (membrane associated guanylate kinase, WW and PDZ domain containing 2 L homeolog)
- magi2.S (membrane associated guanylate kinase, WW and PDZ domain containing 2 S homeolog)
- nfkbia.L (NFKB inhibitor alpha L homeolog)
- nfkbia.S (NFKB inhibitor alpha S homeolog)
- nos1ap.L (nitric oxide synthase 1 adaptor protein L homeolog)
- nos1ap.S (nitric oxide synthase 1 adaptor protein S homeolog)
- nphs1.S (NPHS1 nephrin S homeolog)
- nphs2.L (NPHS2 podocin L homeolog)
- nphs2.S (NPHS2 podocin S homeolog)
- nr3c1.L (nuclear receptor subfamily 3 group C member 1 L homeolog)
- nr3c1.S (nuclear receptor subfamily 3 group C member 1 S homeolog)
- nup107.S (nucleoporin 107kDa S homeolog)
- nup133.L (nucleoporin 133kDa L homeolog)
- nup133.S (nucleoporin 133kDa S homeolog)
- nup205.L (nucleoporin 205kDa L homeolog)
- nup205.S (nucleoporin 205kDa S homeolog)
- nup85.L (nucleoporin 85kDa L homeolog)
- nup93.L (nucleoporin 93kDa L homeolog)
- osgep.L (O-sialoglycoprotein endopeptidase L homeolog)
- osgep.S (O-sialoglycoprotein endopeptidase S homeolog)
- pla2g7.L (phospholipase A2 group VII L homeolog)
- plce1.L (phospholipase C epsilon 1 L homeolog)
- plce1.S (phospholipase C epsilon 1 S homeolog)
- ptpro.L (protein tyrosine phosphatase, receptor type O L homeolog)
- serpinc1.L (serpin peptidase inhibitor, clade C (antithrombin), member 1 L homeolog)
- serpinc1.S (serpin peptidase inhibitor, clade C (antithrombin), member 1 S homeolog)
- sgpl1.L (sphingosine-1-phosphate lyase 1 L homeolog)
- smarcal1.L (SNF2 related chromatin remodeling annealing helicase 1 L homeolog)
- sod2.L (superoxide dismutase 2 L homeolog)
- sod2.S (superoxide dismutase 2 S homeolog)
- stat6.L (signal transducer and activator of transcription 6 L homeolog)
- stat6.S (signal transducer and activator of transcription 6 S homeolog)
- tbc1d8b.L (TBC1 domain family member 8B L homeolog)
- tnfrsf11b.L (tumor necrosis factor receptor superfamily member 11b L homeolog)
- tnfrsf11b.S (tumor necrosis factor receptor superfamily member 11b S homeolog)
- tp53rk.S (TP53 regulating kinase S homeolog)
- tprkb.L (TP53RK binding protein L homeolog)
- tprkb.S (TP53RK binding protein S homeolog)
- trpc6.L (transient receptor potential cation channel, subfamily C, member 6 L homeolog)
- trpc6.S (transient receptor potential cation channel, subfamily C, member 6 S homeolog)
- wdr73.L (WD repeat domain 73 L homeolog)
- wt1.L (WT1 transcription factor L homeolog)
- wt1.S (WT1 transcription factor S homeolog)
- yrdc.L (yrdC N6-threonylcarbamoyltransferase domain containing L homeolog)
- yrdc.S (yrdC N6-threonylcarbamoyltransferase domain containing S homeolog)
